ZNF473
Homo sapiens, Harmonizome dataset Pathway Commons Protein-Protein Interactions

zinc finger protein 473.  (NCBI Entrez Gene Database, 25888)

Link: http://www.ncbi.nlm.nih.gov/gene/25888
Set type: interacting protein
Association: protein-protein associations from low-throughput or high-throughput protein-protein interaction data
Measurement: association by data aggregation

Genes (7):
LSM11, NRF1, ZNF202, TRIM41, UBC, LSM10, SLBP
